hsa-miR-885-3p
Homo sapiens, Harmonizome dataset TargetScan Predicted Nonconserved microRNA Targets

Link: http://www.targetscan.org/cgi-bin/targetscan/vert_70/targetscan.cgi?mirg=hsa-miR-885-3p
Set type: microRNA
Association: target gene-microRNA associations predicted using nonconserved miRNA seed sequences
Measurement: association by computational motif search

Genes (406):
GTSE1, NAA11, ABCB8, MYO16, UCN2, IRF6, PKNOX1, STK32B, CPZ, SNRPD2, AKT2, PPL, EGFR, ZNF296, WWC3, RIOX1, CNFN, TNS1, ZNF19, DTX3, FBXL9P, PPP3CB, LNPEP, GET3, MYBBP1A,
SLX4, NAT16, DGAT1, MAP7, RAI14, MGME1, HSH2D, ICMT, CCDC40, KIAA2013, LMNB2, MAK, SCGB1A1, ISYNA1, KCNH4, ST7, KMT2B, MARVELD2, PODN, CHTF8, NDST1, LRRC28, ZNF827, ZNRF1, PSME3IP1,
SERF1A, COPS7A, LSP1, GLIS1, ELK1, C1QTNF8, COX10, LZTS2, SERF1B, TMEM140, CLU, CD82, MS4A10, UCK1, MAF1, PSMB11, THSD4, PPP5D1P, GP1BA, PTCD3, PLXNB2, C3orf80, NUB1, EZR, SETBP1,
ARID1A, TSPAN17, CTSB, TSTD2, PPP1R13B, LIN9, RASA3, GARIN5B, ARHGAP23, SRRM4, RHPN1, ARB2A, CARD14, SH3GL1, ARMCX3, CSK, LYSMD4, ARFGAP1, DHX37, APLP2, CLIP4, CCND3, RTL8B, RTL8C, DGKQ,
HPS1, PDAP1, ATP2B2, ZNF740, FAM13A, DAP, RBM15B, ABCB9, SEMA4B, DGCR2, KDM3B, R3HDM4, ZNF783, MYO9B, C1orf226, FZD1, RAB6A, MED23, TKT, ATCAY, TCP10L, OTULINL, EPN2, CACFD1, IRX4,
LAT2, GPCPD1, GNAO1, MGMT, POP4, IGF1R, VPS26C, CDHR2, KIAA0319L, RABIF, DENND2B, WFDC5, SEC61A2, AHCTF1, COX19, RAPGEF3, MMP25, GJB3, PDE7B, POLR2L, ATP2B4, MPIG6B, UNKL, ST7L, LPIN1,
CCN5, MACC1, SLC25A31, KDM6A, PLXNA1, NAPG, LEPR, DRAM1, OR8J1, CSNK1E, CHDH, SGK3, C8orf44-SGK3, MAPK1, COL22A1, WNK3, APOL2, PXMP2, DTHD1, COCH, MORN1, ZNF544, PON1, GFI1B, SNX31,
GPIHBP1, DIAPH2, KRT74, RAB6D, SP8, ATE1, EXTL3, STEAP2, AFF1, CNEP1R1, GNAL, VEGFA, XKRYP7, SLC6A1, SLC12A5, TK1, GREM2, TRIM32, PIERCE1, LATS1, PIK3R2, HNRNPDL, TMEM14A, TEX22, XKRY,
GLYATL3, KCNK6, NYNRIN, CKLF-CMTM1, GJC3, L1CAM, CHST14, PLPBP, CCNB1, TRAM1L1, MIOS, RALGDS, SLC10A3, CRYBG2, RTP4, DOHH, HNRNPR, LYRM4, CMTM1, ADAM11, SCGB3A1, SEPTIN2, ARC, TBP, VSIR,
TLR4, NAGK, PKHD1, CXCL12, PCDHA9, UNC80, NHLRC1, DRC4, FBLN5, RABEP1, SAYSD1, SLC66A3, C9, TRIM54, SNAI2, SCAP, KRTAP5-10, MEPCE, SPTB, PRSS56, GSAP, UBIAD1, FOXJ1, MSMP, XPO6,
KCNJ5-AS1, RBM22, GABBR1, SPCS3, TMEM154, WDFY2, RRS1, IFNK, KRABD2, GLI2, TMEM26, STRADB, ISM1, CRYBG1, LRRC15, ZC3H11D, GADD45B, LINC01205, ABCB5, ARMH3, CRTAC1, MORF4L1, FRYL, MISO1, ZNF2,
EFCAB14, COL6A6, KIAA0513, PAIP2, KCNE3, MICOS10, CDC42, MOAP1, RPP30, SP5, TRIB3, SFTPD, OLFM1, SH3RF2, LBR, MTPN, CHST4, GNG7, REC8, ITGA7, ARSB, GRID1, LY9, STK36, VAV2,
SBF2, HECTD4, NOP14, TESPA1, THTPA, DNAJC12, CCDC85C, HDAC5, SHCBP1, IL5RA, CENPK, INPP5B, INPPL1, JRKL, SMAP2, COPS2, RNF103-CHMP3, UBASH3B, RGS8, CHMP3, CDK4, BET1, TP53, CCDC127, UBL3,
VPS37C, ADAM9, PCLAF, NAGPA, DDX41, ARL16, CRYZ, RALGAPA1, B4GALT2, YBX2, RAB11FIP5, DUSP22, DDR1, CORO7, SLC25A32, PFN2, PRAG1, RAG1, TMPPE, LGI1, RPL28, LATS2, ATP7A, RD3, FBXO7,
XRCC5, PAN3, EOLA2, SERPINB9, ZC3H12A, GCFC2, LSMEM2, ACP2, GABRG2, ADCYAP1R1, ARHGAP18, DPYS, MACO1, ATL2, ETS2, GFRA4, LMF1, PADI3, APOBEC4, RAB7A, IRX3, EMP2, CROT, SPRR2F, SPRR2E,
SPRR2B, GSG1L, TIPARP, RDH11, COL5A3, SESN1, PABPC1L, SOST, PRR20A, BEND4, SLC2A4, MTCL3, PDE1C, KIAA0408, HLA-DPB1, CD59, FAM133A, TEX14, BEST2, ACTA1, TSPAN1, L3MBTL2, NEURL1B, PRR20B, PRR20C,
TRIM38, PRR20D, PRR20E, MBD3, NSUN6, C2CD4C
